Transcription factor: zen (zerknullt)
Species: Drosophila melanogaster
Database: TransmiR v3, ChIP-seq

Level 1: binding at a predicted promoter (105):
dme-bantam, dme-let-7, dme-mir-10, dme-mir-100, dme-mir-1001, dme-mir-1003, dme-mir-1010, dme-mir-1012, dme-mir-1013, dme-mir-1015, dme-mir-10404, dme-mir-11, dme-mir-125, dme-mir-13b-2, dme-mir-190, dme-mir-2279, dme-mir-2281, dme-mir-2283, dme-mir-2489, dme-mir-2493, dme-mir-2497, dme-mir-2500, dme-mir-263a, dme-mir-275, dme-mir-276a,
dme-mir-279, dme-mir-286, dme-mir-2a-1, dme-mir-2a-2, dme-mir-2b-1, dme-mir-2b-2, dme-mir-3, dme-mir-303, dme-mir-305, dme-mir-306, dme-mir-309, dme-mir-315, dme-mir-33, dme-mir-3641, dme-mir-3644, dme-mir-375, dme-mir-4, dme-mir-4915, dme-mir-4918, dme-mir-4940, dme-mir-4942, dme-mir-4943, dme-mir-4944, dme-mir-4948, dme-mir-4949,
dme-mir-4951, dme-mir-4954, dme-mir-4956, dme-mir-4957, dme-mir-4958, dme-mir-4960, dme-mir-4962, dme-mir-4965, dme-mir-4969, dme-mir-4971, dme-mir-4972, dme-mir-4974, dme-mir-4975, dme-mir-4977, dme-mir-4981, dme-mir-4985, dme-mir-4987, dme-mir-5, dme-mir-6-1, dme-mir-6-2, dme-mir-6-3, dme-mir-7, dme-mir-79, dme-mir-92a, dme-mir-92b,
dme-mir-9369, dme-mir-9370, dme-mir-9371, dme-mir-9372, dme-mir-9374, dme-mir-9377, dme-mir-9380, dme-mir-9382, dme-mir-9384, dme-mir-9388, dme-mir-954, dme-mir-965, dme-mir-966, dme-mir-967, dme-mir-970, dme-mir-972, dme-mir-973, dme-mir-974, dme-mir-980, dme-mir-982, dme-mir-993, dme-mir-995, dme-mir-996, dme-mir-997, dme-mir-998,
dme-mir-999, dme-mir-9b, dme-mir-9c, dme-mir-iab-4, dme-mir-iab-8
